Pacs2
Mus musculus, miEAA, NPInter mature

microRNAs (3):
mmu-miR-145a-3p mmu-miR-337-3p mmu-miR-6240
